Organism: Homo sapiens
Source: miEAA, GO Annotations mature

microRNAs (1):
- hsa-miR-1-3p

microRNA set: positive regulation of calcium ion transmembrane transport via high voltage-gated calcium channel (GO:1904879)
